# ZNF585A (zinc finger protein 585A)

Organism: Homo sapiens
Source: ChEA3 tissue library, retina
Content: genes co-expressed with the factor in samples of this tissue

Co-expressed genes (300):
CACNA1A, ZNF793, ZNF506, ZNF493, KLF8, ZNF585B, GRIN2B, RPS6KA5, ZNF667, ZNF445, AC024560.3, GSDMB, ZNF829, ZNF383, ZBTB8B, ZNF527, SEPTIN7P2, NTRK3, ZNF347, ZNF571, CECR7, RP11-421K23.1, ZNF630, ARL10, EFHC1,
RP11-111M22.2, ZNF675, ZNF814, SHISAL2A, KCTD19, RPL23AP82, ZSCAN30, ZNF19, EYA3, ZNF562, GSTM2, TPM3P9, CDH26, PDE10A, USP41P, FAM221A, MTCO3P17, PXYLP1, ZNF44, ZNF286B, ASB4, KRT26, SCIMP, FAM120C, PRRG3,
ZNF333, THUMPD1, STRC, C12orf76, HINFP, RP11-504P24.3, FGF13, FIRRM, ITK, MGAT4C, PLA2G7, ZNF480, CRYBB2P1, AP4S1, ZNF766, CTD-2554C21.2, ANKLE1, ZDHHC15, C2orf92, MROH7, CFAP251, AL354828.1, SCML4, PPP5D1P, TPTEP1,
ORC4, EPB41L4A, LHFPL5, AR, CEACAM22P, SLC35E3, ITGAL, VWA3B, BTNL9, DACT3, ZNF519, AC079753.4, CCDC144BP, AL596220.1, TOGARAM2, NLRP8, ZNF546, RP11-368M16.3, AC073065.3, RP5-1000K24.2, CEP43, KLHL6, SLC14A2, IKZF3, SEL1L2,
PPIAL4G, TPH2, REL, CACNB4, CYB5R4, MPV17L, NOS1, MYCBPAP, TMC2, CYP46A1, FAM169BP, ZNF66, KCNJ6, TPTE2, CFAP69, RP11-104C4.6, CTC-281F24.3, FAM228B, LINC02898, PCDHA4, MCM9, MTND6P14, ANKEF1, APOL4, GOLGA2P11,
ATP1A4, OR7E94P, SPINK9, COL28A1, B4GALNT2, KCNMB1, ELAPOR1, ALG11, MACC1, NFX1, APOB, NXNL2, GYG2P1, RP11-307A17.2, KPNA5, FAR2P1, C5AR2, GNRHR2, TARM1, POTEC, ACSM5P1, SLC19A3, KIR3DX1, CYLC2, LST1,
WHAMMP2, FCGR2B, ACSM2A, SKINT1L, ABO, ODF2L, CCDC30, CHIA, CYP2B6, CFAP54, KLK2, TCAF2, ZNF429, CCL5, NECTIN4-AS1, PNLIPRP1, ZNF471, AGBL1, DNAH3, FBXO15, RPL3L, ASTN2, RP11-159F24.2, RP11-153M7.3, ACSM2B,
GOLGA6L7, UGT1A1, MX2, GOLGA6L2, NIBAN3, TAC4, FBXO24, TMEM182, HELB, USP17L11, OR4A14P, BX004987.1, HERC2P5, RP11-169D4.4, MC2R, ERVW-1, TMEM213, XAF1, DIPK2B, IL12RB1, SLC1A6, AC009299.4, ZNF788P, TDRD12, ATP5MGL,
CORIN, LRRC77P, HOXB13, IQCF1, FAM47E, ADAMTS4, CYP4F30P, AL356289.1, CCDC122, ZNF542P, INTU, ZNF556, ATP10B, IGFL2, HERC2P8, TRPV3, CHMP1B2P, C10orf53, TMEM78, HYKK, HHLA2, GPX6, RP4-771M4.2, FFAR4, MPIG6B,
OR1C1, ANKRD20A19P, REXO1L1P, CSPG4P12, TLR7, TTC34, KATNAL2, PCDHB1, PLA2G4D, CD1A, MYLK3, MCPH1, ZNF396, CFAP92, LOXHD1, ANGPT4, SPATA17, AL023806.1, IL36B, L2HGDH, POU2AF1, CIBAR2, LINS1, SLC9A4, ASB3,
C4orf36, OPRM1, IQCF3, ZNF430, SULT1C5P, SIGLEC8, CTD-3088G3.8, ANKRD20A3P, USP33, PDE3B, TREML2, LRRC74B, TMEM212, GALR1, GABRP, WDPCP, RHOH, ATP9B, ZKSCAN3, SPC25, COL6A5, FCRL5, WHAMMP3, ZNF670-ZNF695, FTO,
CD180, CDH8, SUCLG2P4, ZNF554, ITIH6, SCGB3A2, LRRC36, SPINK1, CYP4F35P, ZNF385C, SPATA2P1, MTCO1P1, CHST12, MTND5P32, SHISA9, TMEM236, MS4A10, MTRFR, FRK, ABHD12B, TMPRSS13, CALB1, RP11-157L3.11, GSTO2, SLC11A1
